Organism: Homo sapiens
Source: Enrichr library Rummagene signatures
Set type: gene sets mined from supplementary tables of open-access papers
Resource: https://rummagene.com/

Labelled down (11):
- TIMELESS (timeless circadian regulator)
- MSH6 (mutS homolog 6)
- CCNB2 (cyclin B2)
- RDM1 (RAD52 motif containing 1)
- WNT1 (Wnt family member 1)
- ZBTB24 (zinc finger and BTB domain containing 24)
- SETSIP (SET like protein)
- DNMT3B (DNA methyltransferase 3 beta)
- SRSF5 (serine and arginine rich splicing factor 5)
- SET (SET nuclear proto-oncogene)
- CYP2J2 (cytochrome P450 family 2 subfamily J member 2)

Gene set: PMC3145766-pone.0022856.s007.xlsx-Down-reg-overrep-bp-BINGO-Unnamed 155
Study: PMC3145766
